Organism: Homo sapiens
Source: Harmonizome dataset GeneRIF Biological Term Annotations
Set type: biological term
Association: gene-biological term associations from literature-supported statements describing functions of genes
Measurement: association by literature curation

Genes (11):
IL17F, PDCD1, IL18, IL4, IL2, TNF, APOE, IFNG, TLR4, ACE, TLR3

Gene list: panencephalitis
